microRNA set: RP11-357N13.7
Species: Homo sapiens
Database: miEAA, NPInter mature

microRNAs (1):
- hsa-miR-106a-3p
